microRNA set: myosin V complex (GO:0031475)
Species: Mus musculus
Database: miEAA, GO Annotations indirect mature

microRNAs (3):
- mmu-miR-425-5p
- mmu-miR-15a-5p
- mmu-miR-301b-3p
